Organism: Caenorhabditis elegans
Source: WormEnrichr library GO Biological Process AutoRIF
Set type: genes linked to the term through PubMed papers that mention both

Genes (14):
- daf-2 (Insulin-like receptor subunit beta;Protein kinase domain-containing protein;receptor protein-tyrosine kinase)
- igdb-2 (Ig-like and fibronectin type-III domain-containing protein 2)
- kin-10 (Casein kinase II subunit beta)
- lev-11 (Levamisole resistant protein 11;Tropomyosin;Tropomyosin isoforms a/b/d/f;Tropomyosin isoforms c/e)
- nmy-1 (Myosin-11)
- nmy-2 (Myosin-11)
- nuo-6 (NADH dehydrogenase)
- ric-3 (Resistance to inhibitors of cholinesterase protein 3)
- sma-1 (Spectrin beta chain)
- spc-1 (Spectrin alpha chain)
- tax-6 (Serine/threonine-protein phosphatase 2B catalytic subunit)
- unc-120 (Serum response factor homolog)
- unc-22 (Twitchin;non-specific serine/threonine protein kinase)
- unc-70 (Spectrin beta chain)

Set: muscle contraction (GO:0006936)
